positive regulation of metabolic process
Homo sapiens, miEAA, miRPathDB GO Biological process mature

microRNAs (230):
hsa-let-7a-3p, hsa-let-7a-5p, hsa-let-7b-5p, hsa-let-7c-3p, hsa-let-7c-5p, hsa-let-7g-3p, hsa-miR-1-3p, hsa-miR-100-5p, hsa-miR-101-3p, hsa-miR-101-5p, hsa-miR-103a-3p, hsa-miR-106a-5p, hsa-miR-106b-3p, hsa-miR-106b-5p, hsa-miR-107, hsa-miR-10a-3p, hsa-miR-10a-5p, hsa-miR-1179, hsa-miR-1181, hsa-miR-1185-1-3p, hsa-miR-1185-2-3p, hsa-miR-1207-5p, hsa-miR-124-3p, hsa-miR-1246, hsa-miR-1252-3p,
hsa-miR-1255a, hsa-miR-1255b-5p, hsa-miR-125a-5p, hsa-miR-125b-5p, hsa-miR-126-3p, hsa-miR-1277-5p, hsa-miR-128-1-5p, hsa-miR-128-3p, hsa-miR-1296-5p, hsa-miR-130a-3p, hsa-miR-130b-3p, hsa-miR-1321, hsa-miR-133a-3p, hsa-miR-133b, hsa-miR-134-5p, hsa-miR-1343-5p, hsa-miR-135a-5p, hsa-miR-138-5p, hsa-miR-139-5p, hsa-miR-140-5p, hsa-miR-141-3p, hsa-miR-142-3p, hsa-miR-143-3p, hsa-miR-144-3p, hsa-miR-145-5p,
hsa-miR-146a-5p, hsa-miR-148a-3p, hsa-miR-149-5p, hsa-miR-152-3p, hsa-miR-153-3p, hsa-miR-155-3p, hsa-miR-155-5p, hsa-miR-15a-5p, hsa-miR-15b-5p, hsa-miR-16-1-3p, hsa-miR-16-5p, hsa-miR-17-3p, hsa-miR-17-5p, hsa-miR-181a-5p, hsa-miR-181b-5p, hsa-miR-181c-5p, hsa-miR-182-5p, hsa-miR-183-5p, hsa-miR-184, hsa-miR-185-5p, hsa-miR-186-5p, hsa-miR-187-3p, hsa-miR-18a-5p, hsa-miR-1908-3p, hsa-miR-190a-3p,
hsa-miR-192-5p, hsa-miR-193b-3p, hsa-miR-195-5p, hsa-miR-196b-5p, hsa-miR-198, hsa-miR-199a-3p, hsa-miR-199a-5p, hsa-miR-19a-3p, hsa-miR-19b-3p, hsa-miR-200a-3p, hsa-miR-200a-5p, hsa-miR-200b-3p, hsa-miR-200c-3p, hsa-miR-203a-3p, hsa-miR-204-5p, hsa-miR-205-5p, hsa-miR-206, hsa-miR-20a-5p, hsa-miR-20b-5p, hsa-miR-21-5p, hsa-miR-210-3p, hsa-miR-212-3p, hsa-miR-214-3p, hsa-miR-215-5p, hsa-miR-218-5p,
hsa-miR-22-3p, hsa-miR-221-3p, hsa-miR-222-3p, hsa-miR-223-3p, hsa-miR-224-5p, hsa-miR-2277-5p, hsa-miR-23a-3p, hsa-miR-24-3p, hsa-miR-26a-5p, hsa-miR-26b-5p, hsa-miR-27a-3p, hsa-miR-27a-5p, hsa-miR-27b-3p, hsa-miR-29a-3p, hsa-miR-29b-3p, hsa-miR-29c-3p, hsa-miR-300, hsa-miR-301a-3p, hsa-miR-302a-5p, hsa-miR-30a-3p, hsa-miR-30a-5p, hsa-miR-30b-5p, hsa-miR-30c-5p, hsa-miR-30d-5p, hsa-miR-30e-5p,
hsa-miR-31-5p, hsa-miR-3150a-3p, hsa-miR-3153, hsa-miR-3175, hsa-miR-3177-3p, hsa-miR-320c, hsa-miR-323a-3p, hsa-miR-324-3p, hsa-miR-324-5p, hsa-miR-326, hsa-miR-329-5p, hsa-miR-331-3p, hsa-miR-337-5p, hsa-miR-33a-5p, hsa-miR-34a-3p, hsa-miR-34a-5p, hsa-miR-34b-5p, hsa-miR-34c-5p, hsa-miR-3609, hsa-miR-365a-3p, hsa-miR-369-3p, hsa-miR-3692-3p, hsa-miR-376c-3p, hsa-miR-377-3p, hsa-miR-378a-3p,
hsa-miR-381-3p, hsa-miR-410-3p, hsa-miR-422a, hsa-miR-423-3p, hsa-miR-423-5p, hsa-miR-424-5p, hsa-miR-425-3p, hsa-miR-4256, hsa-miR-4278, hsa-miR-429, hsa-miR-4464, hsa-miR-4467, hsa-miR-451a, hsa-miR-452-5p, hsa-miR-4720-3p, hsa-miR-4723-5p, hsa-miR-4739, hsa-miR-4756-5p, hsa-miR-4761-3p, hsa-miR-4799-5p, hsa-miR-484, hsa-miR-486-3p, hsa-miR-488-5p, hsa-miR-490-5p, hsa-miR-491-5p,
hsa-miR-494-3p, hsa-miR-495-3p, hsa-miR-497-5p, hsa-miR-5011-5p, hsa-miR-503-5p, hsa-miR-505-3p, hsa-miR-518c-3p, hsa-miR-519a-3p, hsa-miR-519c-3p, hsa-miR-524-5p, hsa-miR-541-5p, hsa-miR-543, hsa-miR-548ac, hsa-miR-548ah-5p, hsa-miR-548at-5p, hsa-miR-548bb-3p, hsa-miR-548d-3p, hsa-miR-548e-5p, hsa-miR-548h-3p, hsa-miR-548z, hsa-miR-559, hsa-miR-5681a, hsa-miR-5688, hsa-miR-574-3p, hsa-miR-604,
hsa-miR-6076, hsa-miR-615-3p, hsa-miR-625-3p, hsa-miR-646, hsa-miR-656-3p, hsa-miR-6733-5p, hsa-miR-6739-5p, hsa-miR-675-5p, hsa-miR-6763-5p, hsa-miR-6789-5p, hsa-miR-6797-3p, hsa-miR-6838-5p, hsa-miR-708-5p, hsa-miR-744-5p, hsa-miR-8485, hsa-miR-877-5p, hsa-miR-892b, hsa-miR-9-3p, hsa-miR-9-5p, hsa-miR-92a-1-5p, hsa-miR-92a-2-5p, hsa-miR-92a-3p, hsa-miR-93-5p, hsa-miR-935, hsa-miR-939-5p,
hsa-miR-95-5p, hsa-miR-96-5p, hsa-miR-98-3p, hsa-miR-98-5p, hsa-miR-99a-5p
